regulation of MAPK cascade
Caenorhabditis elegans, Gene Ontology annotations

Any process that modulates the frequency, rate or extent of signal transduction mediated by the MAP kinase (MAPK) cascade.

Identifier: GO:0043408
Synonyms: regulation of MAP kinase cascade; regulation of MAP kinase kinase kinase cascade; regulation of MAPKKK cascade; regulation of mitogen activated protein kinase cascade; regulation of mitogen activated protein kinase kinase kinase cascade; regulation of mitogen-activated protein kinase cascade
Parent terms: is a regulation of intracellular signal transduction
Regulates: regulates MAPK cascade
Child terms with annotated genes: regulation of stress-activated MAPK cascade (2); negative regulation of MAPK cascade (9); positive regulation of MAPK cascade (18); regulation of JNK cascade (5); regulation of ERK1 and ERK2 cascade (3); regulation of p38MAPK cascade (2)
Aspect: biological process
Evidence codes: IBA biological aspect of ancestor

Genes annotated directly: involved in, IBA (9):
cst-1, cst-2, flr-4, kin-18, max-2, mig-15, pak-1, pak-2, sem-5

Further genes annotated to more specific terms (30):
- oma-1 (CCCH-type zinc finger protein oma-1)
- stam-1 (Signal transducing adapter molecule 1)
- cebp-1 (CCAAT/enhancer-binding protein homolog 1)
- riok-1 (Serine/threonine-protein kinase RIO1)
- hen-1 (HEsitatioN behavior)
- jip-1 (JNK-interacting protein 1;PID domain-containing protein)
- msp-77 (Major sperm protein 77/79)
- oma-2 (CCCH-type zinc finger protein oma-2)
- ppm-1.A (Protein phosphatase ppm-1.A)
- svh-1 (Serine protease svh-1)
- T14E8.2 (uncharacterized protein)
- Y67H2A.2 (Kelch domain-containing protein 10)
- tpa-1 (Protein kinase C-like 1)
- rpm-1 (E3 ubiquitin-protein ligase rpm-1)
- egl-15 (Myoblast growth factor receptor egl-15;receptor protein-tyrosine kinase)
- let-756 (Protein let-756)
- W09H1.1 (DSPc domain-containing protein;Tyrosine-protein phosphatase domain-containing protein)
- msp-79 (Major sperm protein 77/79)
- pde-6 (Phosphodiesterase;putative 3',5'-cyclic phosphodiesterase pde-6)
- lip-1 (Dual specificity protein phosphatase lip-1)
- daf-2 (Insulin-like receptor subunit beta;Protein kinase domain-containing protein;receptor protein-tyrosine kinase)
- fem-3 (Sex-determination protein fem-3)
- unc-16 (JNK-interacting protein)
- svh-2 (Tyrosine-protein kinase receptor svh-2)
- vhp-1 (Tyrosine-protein phosphatase vhp-1;protein-tyrosine-phosphatase)
- puf-8 (PUM-HD domain-containing protein)
- let-23 (Receptor tyrosine-protein kinase let-23;receptor protein-tyrosine kinase)
- Y54F10BM.13 (Dual specificity protein phosphatase 19)
- gap-3 (Ras-GAP domain-containing protein;SH2 domain-containing protein)
- ndk-1 (Nucleoside diphosphate kinase)
